# SIN3A

Organism: Homo sapiens
Source: miEAA, NPInter mature

microRNAs (37):
hsa-miR-493-3p hsa-miR-320a-3p hsa-miR-138-2-3p hsa-miR-3165 hsa-miR-320e hsa-miR-369-3p hsa-miR-1324 hsa-miR-9-3p hsa-miR-93-3p hsa-miR-338-3p hsa-miR-4429 hsa-miR-144-3p hsa-miR-432-3p hsa-miR-767-3p hsa-miR-629-3p hsa-miR-3163 hsa-miR-320c hsa-miR-210-3p hsa-miR-3132 hsa-miR-370-3p hsa-miR-455-3p hsa-miR-548w hsa-miR-3148 hsa-miR-655-3p hsa-miR-320d
hsa-miR-92a-1-5p hsa-miR-200c-3p hsa-miR-429 hsa-miR-448 hsa-miR-374a-3p hsa-miR-374b-3p hsa-miR-214-3p hsa-miR-761 hsa-miR-200b-5p hsa-miR-592 hsa-miR-323a-3p hsa-miR-320b
